Organism: Homo sapiens
Source: ChEA3 tissue library, heart
Content: genes co-expressed with the factor in samples of this tissue

Co-expressed genes (300):
LRAT, PLPP2, TLCD3B, GLB1L3, SLC13A3, RP11-334L9.1, HOXA11, PACC1, ZNF414, FAM227B, BIN2, MAPK13, RTN4RL2, TESK2, SCNM1, AMER2, SEC14L4, EEF1E1, PTPN6, NFKBID, NWD1, RPSAP52, CHRNB2, RGSL1, RPL23AP75,
CALHM4, TRPM8, WNT4, ABHD1, RP4-673D20.3, RBP5, MCHR1, KRT8P50, RP11-510M2.4, NMUR2, MIA2, ADAMTS17, SPATA33, CCHCR1, GLRA4, KRT8P21, FOXD1, HSPA8P5, KRT8P37, DRC1, GOLM2P1, GPR32, KRT8P13, KRT8P34, DBX1,
CYP4F22, AC009120.8, MUCL1, FKBP1C, OR2T3, RP11-359P18.7, OR5M7P, RP11-146F11.3, HDGFL1, VN1R64P, OR2T34, FEN1P1, FAM170A, OR10G9, RP11-209D20.2, AC018442.1, SLC25A1P1, KRT83, MARK2P17, SYCN, RP11-482L11.1, CYP27C1, RP11-578F21.4, COL6A5, WDR87,
SNX20, KRT8P42, DHRS2, GPR88, RP11-713H12.2, SLC7A4, BANK1, SH2D4B, KXD1, FAM186B, CTNNA2, OPRK1, BSN, GP1BA, OSM, ZNF239, SLAMF6, SLC6A20, HTN1, QTRT2, MED19, ESPNL, LBX2, DNALI1, ADAMTS7P3,
ZNF596, PABPC5, FPR2, SLC25A38, TTLL10, ELMOD1, TRPV3, C7orf25, SLC10A6, SLC35D4, SLC14A2, IFIT2, SORCS2, TAGAP, STPG1, ZNF177, TMEM218, TTLL11, RAB3D, FIGNL2, F2, RPH3AL, TRAF4, RGL4, PPP1R1B,
NACAD, DPY19L2P3, ZNF350, RSKR, EPHB6, GMEB2, NECTIN3, SLC35E2A, CYP4F29P, WDFY4, TRAPPC4, STK31, HOMER2, PRKCD, PTPRN2, SYK, TMEM200C, ADGRF1, GRID2, APBA1, CUX2, ZNF112, APLF, CPT1C, IKZF3,
SLC25A25, SPAG16, MC1R, LEO1, ROCK1P1, NIF3L1, CEP128, STAG3L2, CHST14, THSD1, OLA1P3, EVC2, ALOX5AP, NUP42, MLLT3, SALL4P5, WDR72, ZNF584, MRPS5, PANK2, IDH3B, C5AR1, LRRC8C, RIC3, H4C1,
NCR3LG1, KRT8P46, ZMIZ2, PKD1P6, UVRAG, KIF3C, SNW1, KBTBD6, GTPBP1, AGPAT3, TARBP2, ZNF513, GTF2E2, FSD1, EDC4, STX11, SLC11A2, CLEC16A, KLHL29, CDR2, CFI, CYP17A1, AC087499.5, NFATC1, INTS7,
ELFN1, DIP2A, RSAD2, HERC2P9, CARD14, RPGR, WRNIP1, CACTIN, RNF19B, ALG1L1P, ERCC6, OSBP2, RASEF, CRLF3, MYD88, NAB2, B4GALNT2, ZDHHC18, PCDHB1, MOB2, KAT7, MYBL1, NUP54, DAPK3, C15orf61,
STAMBP, FKBP1A, CC2D2A, CSK, KATNBL1, GABBR2, FAR2P1, WFDC1, PCGF1, PLCB2, MECR, ZBTB46, TBCK, MTF1, FEN1, MEN1, AFTPH, SCRN3, RARRES2, LGI4, RP11-5P22.1, WRAP53, RGS2, PPIAP25, FHOD1,
LAMC2, STAB2, CCDC82, PRDM5, HSBP1, NPTXR, ADGRA3, KEAP1, KDM4A, DNAJC1, SNX14, SLC9A6, ZNF639, ADH1A, RAG2, SAMD9, AGBL4, CYP3A5, CAPN10, TAP2, RIOX2, REXO1L6P, HCLS1, MGST1, GOLGA6L4,
L1TD1, ACSM2B, ACSM2A, PTPRC, PRSS3, SEMA7A, TRIM22, FAM184A, TSSC2, TRIM47, PXK, TTC6, LPCAT1, SMAD7, S100A8, SCARA3, TMUB1, DGKA, RP11-505K9.4, ZNF671, DTNA, RASSF2, SLC9A8, PIAS2, GREB1

Transcription factor: NANOG (Nanog homeobox)
